Organism: Rattus norvegicus
Source: Gene Ontology annotations
Aspect: biological process
Evidence codes: IBA biological aspect of ancestor; IEA electronic annotation; IMP mutant phenotype; ISO sequence orthology; ISS sequence or structural similarity

Genes annotated directly (6):
- Cnbp (CCHC-type zinc finger, nucleic acid binding protein): involved in, IBA
- Dhx36 (DEAH-box helicase 36): involved in, ISS; IEA; ISO
- Eef2 (eukaryotic translation elongation factor 2): involved in, IMP PMID:19625250
- Pkm (pyruvate kinase M1/2): involved in, ISS; ISO
- Prrc2a (proline-rich coiled-coil 2A): involved in, ISS; ISO
- Zcchc13 (zinc finger CCHC-type containing 13): involved in, IBA

Genes annotated directly: involved in, IEA; ISO (4):
Dhx9, Paip1, Igf2bp1, Hnrnpd

Genes annotated directly: involved in, ISO (9):
Csde1 Hnrnpu Lin28a Npm1 Pabpc1 Piwil2 Syncrip Ybx1 Ybx3

GO term: positive regulation of cytoplasmic translation
Any process that activates or increases the frequency, rate or extent of cytoplasmic translation.
Identifier: GO:2000767
Parent terms: is a positive regulation of translation; is a regulation of cytoplasmic translation
Regulates: positively regulates cytoplasmic translation
